Organism: Caenorhabditis elegans
Source: WormBase development annotations

Genes expressed at this stage: WBPaper00040986 (21):
aptf-4, B0310.2, egl-27, end-3, F38C2.7, his-72, hlh-1, hlh-26, hmg-11, hnd-1, lsy-27, med-2, nhr-2, pal-1, pes-1, ref-1, sdz-28, sdz-38, tbx-11, tbx-38, tbx-8

Life stage: 111 min post first-cleavage Ce
The time period encompassing the 111st minute post first cleavage at 20 Centigrade with respect to Sulston's lineage tree.
Identifier: WBls:0000222
Parent terms: is a occurrent; is a C. elegans life stage occurring during gastrulation; part of gastrulating embryo Ce
